Organism: Drosophila melanogaster
Source: FlyBase gene groups

Members (1):
- Den1 (Deneddylase 1)

Gene group: Cysteine-type deneddylases (CYS-DNED)
Identifier: FBgg0001443
Parent terms: subgroup of Ubiquitin-like protein cysteine proteases (CULP); subgroup of Peptidase family c48 (C48); subgroup of Deneddylases (DNED)
